Organism: Gallus gallus
Source: Gene Ontology annotations
Aspect: molecular function
Evidence codes: IEA electronic annotation; ISS sequence or structural similarity

Genes annotated directly (1):
- TGM2 (transglutaminase 2): enables, IEA; ISS

GO term: protein-glutamine glutaminase activity
Catalysis of the reaction: L-glutaminyl-[protein] + H2O = L-glutamyl-[protein] + NH4+.
Identifier: GO:0050568
Parent terms: is a hydrolase activity, acting on carbon-nitrogen (but not peptide) bonds, in linear amides; is a catalytic activity, acting on a protein
